normal endodeoxyribonuclease activator activity
Schizosaccharomyces pombe, PomBase single-locus phenotype annotations

A molecular function phenotype in which the activity of a endodeoxyribonuclease activator is normal (i.e. indistinguishable from wild type).

Identifier: FYPO:0007806
Parent terms: is a catalytic activity regulator phenotype

Genes whose perturbation gives this phenotype (1):
- ctp1 (CtIP family endonuclease): ctp1-CT15 (partial_amino_acid_deletion, Overexpression, Enzyme assay data) PMID:33836577; ctp1deltaN (partial_amino_acid_deletion, Not assayed or wild type, Enzyme assay data) PMID:33836577
